Organism: Saccharomyces cerevisiae S288C
Source: Gene Ontology annotations
Aspect: molecular function
Evidence codes: IBA biological aspect of ancestor; IDA direct assay; IEA electronic annotation

Genes annotated directly (2):
- CLP1 (cleavage polyadenylation factor subunit CLP1): enables, IEA; IBA
- GRC3: enables, IDA PMID:20814424; IEA; IBA

Further genes annotated to more specific terms (2):
TPP1, TRL1

GO term: polynucleotide 5'-hydroxyl-kinase activity
Catalysis of the reaction: NTP + 5'-dephosphopolynucleotide = NDP + 5'-phosphopolynucleotide. The polynucleotide may be DNA or RNA.
Identifier: GO:0051731
Synonyms: 5'-dephosphopolynucleotide kinase activity; 5'-hydroxyl polynucleotide kinase activity; polynucleotide 5'-hydroxy-kinase activity; polynucleotide 5'-hydroxyl kinase (phosphorylating) activity
Parent terms: is a phosphotransferase activity, alcohol group as acceptor; is a nucleobase-containing compound kinase activity
Child terms with annotated genes: ATP-dependent polynucleotide 5'-hydroxyl-kinase activity (1); GTP-dependent polynucleotide 5'-hydroxyl-kinase activity (1)
